Gene set: Ergotamine
Species: Homo sapiens
Database: Enrichr library MAGMA Drugs and Diseases
Set type: genes mapped to variants associated with a trait
Resource: https://github.com/nybell/drugsets/tree/main/DATA/GENESETS

Genes (19):
HTR1A HTR5A HTR1D HTR1E ADRA1A DRD2 HTR2B ADRA1D ADRA1B ADRA2B HTR1B HTR2A HTR6 DRD1 HTR1F ADRA2A SLC6A2 HTR2C DRD5
